# STARGARDT DISEASE 1 (disorder)

Organism: Homo sapiens
Source: DisGeNET, curated associations
Class: Disease or Syndrome

Associated genes (5):
- ABCA4 (ATP binding cassette subfamily A member 4): score 1.00; CTD, GENOMICS_ENGLAND, ORPHANET, UNIPROT; 21 papers
- CNGB3 (cyclic nucleotide gated channel subunit beta 3): score 0.70; CTD, GENOMICS_ENGLAND, ORPHANET, UNIPROT; 1 papers
- ELOVL4 (ELOVL fatty acid elongase 4): score 0.54; ORPHANET; 1 papers
- PROM1 (prominin 1): score 0.40; ORPHANET; 1 papers
- PRPH2 (peripherin 2): score 0.32; ORPHANET; 0 papers

UMLS: C1855465
